Organism: Homo sapiens
Source: Rat Genome Database disease ontology annotations
Evidence codes: EXP inferred from experiment; IAGP association of genotype and phenotype; ISS sequence or structural similarity

Genes annotated directly (33):
- XIAP (X-linked inhibitor of apoptosis): IAGP from ClinVar PMID:25741868
- STXBP2 (syntaxin binding protein 2): IAGP from ClinVar PMID:20798128; IAGP from ClinVar PMID:24033266; IAGP from ClinVar PMID:25741868
- SGSH (N-sulfoglucosamine sulfohydrolase): IAGP from ClinVar PMID:25741868
- PRF1 (perforin 1): IAGP from ClinVar PMID:12060139; IAGP from ClinVar PMID:14757862; IAGP from ClinVar PMID:16860143; 1 more
- ELANE (elastase, neutrophil expressed): IAGP from ClinVar PMID:25741868
- MEFV (MEFV innate immunity regulator, pyrin): IAGP from ClinVar PMID:10024914; IAGP from ClinVar PMID:10090880; IAGP from ClinVar PMID:10364520; 12 more
- NOD2 (nucleotide binding oligomerization domain containing 2): IAGP from ClinVar PMID:11385576; IAGP from ClinVar PMID:11875755; IAGP from ClinVar PMID:12202985; 5 more
- STING1 (stimulator of interferon response cGAMP interactor 1): IAGP from ClinVar PMID:17576681; IAGP from ClinVar PMID:21248775; IAGP from ClinVar PMID:25741868
- LOC126806063: IAGP from ClinVar PMID:25741868; IAGP from ClinVar PMID:28492532
- IL36RN (interleukin 36 receptor antagonist): IAGP from ClinVar PMID:17576681; IAGP from ClinVar PMID:25212972; IAGP from ClinVar PMID:25741868
- SMCHD1 (structural maintenance of chromosomes flexible hinge domain containing 1): IAGP from ClinVar PMID:25741868
- NLRP12 (NLR family pyrin domain containing 12): IAGP from ClinVar PMID:24033266; IAGP from ClinVar PMID:25741868
- RAB27A (RAB27A, member RAS oncogene family): IAGP from ClinVar PMID:10835631; IAGP from ClinVar PMID:25741868
- UNC13D (unc-13 homolog D): IAGP from ClinVar PMID:10459864; IAGP from ClinVar PMID:14622600; IAGP from ClinVar PMID:18240215; 5 more
- CARD14 (caspase recruitment domain family member 14): IAGP from ClinVar PMID:17576681; IAGP from ClinVar PMID:24033266; IAGP from ClinVar PMID:25741868
- MVK (mevalonate kinase): IAGP from ClinVar PMID:10369261; IAGP from ClinVar PMID:10401001; IAGP from ClinVar PMID:11111075; 5 more
- IL1RN (interleukin 1 receptor antagonist): IAGP from ClinVar PMID:16519819; IAGP from ClinVar PMID:19729864; IAGP from ClinVar PMID:24033266; 1 more
- SLC7A7 (solute carrier family 7 member 7): IAGP from ClinVar PMID:25741868
- LYST (lysosomal trafficking regulator): EXP from CTD; IAGP from ClinVar; IAGP from OMIM; 17 more
- NLRP3 (NLR family pyrin domain containing 3): IAGP from ClinVar PMID:11687797; IAGP from ClinVar PMID:11992256; IAGP from ClinVar PMID:12522564; 3 more
- TNFRSF1A (TNF receptor superfamily member 1A): IAGP from ClinVar PMID:10199409; IAGP from ClinVar PMID:11443543; IAGP from ClinVar PMID:16508982; 2 more
- HMGCR (3-hydroxy-3-methylglutaryl-CoA reductase): IAGP from ClinVar PMID:25741868
- LOC126862264: IAGP from ClinVar PMID:10090880; IAGP from ClinVar PMID:14578331
- SH2D1A (SH2 domain containing 1A): IAGP from ClinVar PMID:11049992; IAGP from ClinVar PMID:25741868
- LPIN2 (lipin 2): IAGP from ClinVar PMID:10969284; IAGP from ClinVar PMID:15994876; IAGP from ClinVar PMID:17576681; 3 more
- ADA2 (adenosine deaminase 2): IAGP from ClinVar PMID:24552284; IAGP from ClinVar PMID:25741868
- LOC126862662: IAGP from ClinVar PMID:25741868
- ITK (IL2 inducible T cell kinase): IAGP from ClinVar PMID:22289921; IAGP from ClinVar PMID:25741868
- NLRC4 (NLR family CARD domain containing 4): IAGP from ClinVar PMID:24033266; IAGP from ClinVar PMID:25741868
- AP3B1 (adaptor related protein complex 3 subunit beta 1): IAGP from ClinVar PMID:24033266; IAGP from ClinVar PMID:25741868
- STX11 (syntaxin 11): IAGP from ClinVar PMID:24524345; IAGP from ClinVar PMID:25741868
- PSMB8 (proteasome 20S subunit beta 8): IAGP from ClinVar PMID:24033266; IAGP from ClinVar PMID:25741868
- PSTPIP1 (proline-serine-threonine phosphatase interacting protein 1): IAGP from ClinVar PMID:25741868

Disease: Chediak-Higashi syndrome
A syndrome characterized by oculocutaneous albinism, immune deficiency, coagulation deficiency and neuropathy and that has material basis in homozygous or compound heterozygous mutation in the lysosomal trafficking regulator gene (LYST) on chromosome 1q42.
Identifier: DOID:2935
Synonyms: Chediak - Steinbrinck anomaly; Chediak-Steinbrinck-Higashi syndrome; CHS; Chédiak-Higashi syndrome; neutropenia and hyperlymphocytosis with large granular lymphocytes; oculocutaneous albinism with leukocyte defect
Parent terms: is a autosomal recessive disease; is a phagocyte bactericidal dysfunction; is a Syndromic Oculocutaneous Albinism; is a Hereditary Autoinflammatory Diseases
